Organism: Xenopus tropicalis
Source: Alliance of Genome Resources disease annotations
Evidence codes: IEA electronic annotation

Associated genes (1):
- tdp1 (tyrosyl-DNA phosphodiesterase 1): implicated via orthology, IEA based on TDP1 (Hsa), TDP1 (Sce), Tdp1 (Dme), Tdp1 (Mmu)

Disease: spinocerebellar ataxia with axonal neuropathy 1
A nervous system disease characterized by autosomal recessive inheritance of spinocerebellar ataxia and peripheral neuropathy that has material basis in homozygosity for a mutation in the TDP1 gene on chromosome 14q32.11.
Identifier: DOID:0090115
Synonyms: autosomal recessive spinocerebellar ataxia with axonal neuropathy 1; SCAN1; spinocerebellar ataxia type 1 with axonal neuropathy; TDP1-RELATED CONDITION
Parent terms: is a Autosomal Recessive Spinocerebellar Ataxia with Axonal Neuropathy
